Gene set: EW-12
Species: Homo sapiens
Database: Harmonizome dataset GDSC Cell Line Gene Expression Profiles
Set type: cell line
Association: gene-cell line associations by differential expression of gene across cell lines
Measurement: gene expression by microarray

High expression (259):
ELOC, LILRA3, CYRIB, TMEM70, UBE2W, TERF1, TG, CHEK2, ASAP1-IT1, TNNI3, POU3F2, ASAP1, MYOM2, SERBP1, EIF3E, RPL7, DFFA, RANBP1, SNRPC, RPL11, TRPC4, LY96, GNL3, RPL6, STAU2,
PPP2R2A, LSM5, SQLE, SNRPE, CER1, YBX1, HAP1, HSPE1, MGST3, NCOA2, CAD, ENO1, ITGB3BP, LYRM4, RPL5, RPL35A, NCKAP1L, TCP1, MIF, COQ3, TUBB, CCT4, PITPNB, RFC2, CSE1L,
SIX5, SYCP1, DCHS2, LDHA, RPS8, UQCRH, ADRB3, SIRT5, EEF1E1, NUP205, FAF1, SNRPD3, EIF2B3, RPL23, E2F5, WARS2, NOL7, ZNF74, UTS2, GNL2, PDS5B, PEX7, AMPD1, NRDC, NUCLEOLIN,
TBC1D4, MGAT4C, RPS12, TTC4, RPS14, NUP153, TRAM1, ELP3, TFAP2B, PTGES3, KPNA5, HBS1L, XPO7, NUP133, RPL30, DEK, PRP4K, CACNA1I, NSMCE2, CHAT, DNAJC2, ZIM2, RPS23, EIF4H, WASHC5,
TMEM14B, PAFAH1B1, GSTM4, RPS3A, EIF4A1, KCNAB3, NAA15, RPL24, TUT4, ALG6, HOOK1, EXOSC10, KMO, NACA, FOXF2, H2AC8, PAX7, WDR12, EIF4A2, COPS6, MAFB, PFDN6, PPP1CC, FBXL4, ZNF516,
CCK, RPL17, RSL1D1, CENPS, ACACB, POLR1C, CCT6A, CHST5, MAK, MAK16, GRIK2, GUCA1A, RPL22, NPM1, CEP41, HDAC2, NKX2-2, OTUD3, FZD3, PRDM10, PVT1, RPL9, CDK20, DYNC2H1, HSP90AB1,
CNBP, LALBA, RBBP4, GLO1, RPS10, CKS1B, MTREX, SNRPB, EIF3I, MDN1, PDCD5, EXO1, CEBPZ, HSPD1, RPS13, NCAPD3, PRKDC, HNRNPA1, FCGRT, RPL8, SUPT3H, GPRC5D, CNOT7, PPIH, SCTR,
RPL35, ORC2, NDUFS5, PCDH17, RPL38, FH, RAD54B, RPL39, SRSF3, NUDT3, HEATR1, VN1R1, RPAIN, PAXIP1, RHOH, TOMM20, NOP56, RPS7, OSGEPL1, DCLRE1B, PPAT, RACK1, CSDE1, RCC1, RPS3,
BAG4, ASIP, LTA4H, POU3F1, PLCG1, CNTNAP2, HOXD13, GSTM1, ABCB7, GTF3C4, SRP9, EEF1A1, LRIG2, CPB2, PEG3, WDR77, RIDA, LILRA5, TLR5, PMPCB, DHX35, MDFI, CTPS1, RPS25, ABCE1,
FAT4, NBPF10, CDC5L, MN1, THRAP3, PHF20, RPL7A, PAPSS1, CCT3, SLITRK3, ZNF124, DRG2, NFRKB, MCM3, RPS27A, DAB1, HOXC11, HNRNPC, TRAP1, DLG2, ERBB4, TRPM4, MYC, ZNF835, THAP3,
BPHL, POU3F4, ACTN2, RPL18, HDHD5, NEUROD6, NUDT11, POP1, NAE1

Low expression (206):
NCOA4, MACF1, POLD4, TRIM8, TMEM9B, SSH3, PRKCD, LAMP1, SETD6, XDH, ZC3HAV1, AP3D1, PCSK7, ARSD, OS9, MUC5AC, PITPNM1, ATP6V0D1, DOCK9, TM9SF3, PDLIM2, EPAS1, DNASE1L1, MORC1, CDKN1A,
CSGALNACT2, GSTK1, ANXA7, SPHK1, SPAG1, HMG20B, PROC, FIBP, NABP2, AMFR, MFAP5, IFIT5, RASSF3, RAB4B, MAPKAPK2, PRSS3, HIVEP2, SLURP1, TMED1, PAQR6, RAB27A, SERPINB8, IFIT3, RTN2, PPIB,
IKBKG, PSEN1, PSG6, ZBTB7A, ARHGAP1, LMO7, CDK2AP2, MSRB1, ACSM1, EIF1AY, SCN10A, P4HB, ERBB3, F2RL1, AFF3, DKFZP434A062, UBE2D1, SHOC2, ZSWIM8, SNX11, KEAP1, RNF20, CELA2A, IL16, RIOK3,
ECHS1, CCPG1, PLIN1, PI4K2A, ASPHD1, KRTAP4-7, SH3BP5, GBF1, ERAP1, AKT1, PDGFA, OSBPL2, DHRS4, ARHGDIA, SPOCK1, SLC67A1, NR1H2, PPP1R14D, MIA2, ATXN3L, MAN2B2, TMEM127, GPR137, ABCB8, SCN9A,
PSMD5, CYLD, PRLR, MYH13, ASL, CRYBA1, WDR45, PHKG2, HKDC1, DUSP2, RNPEP, IKBKE, NNMT, PBLD, HEXA, RLN1, PSAP, LILRB2, PDE5A, SPOCK3, FPGS, LRP10, GBE1, BMAL1, NGB,
FUT4, SLC9A8, PEX16, LRTOMT, HPS6, UBXN6, PRICKLE3, WDR25, AKAP3, ASTE1, ECI1, BTK, WARS1, CMTM6, CIDEB, MYH4, SEMA5A, WIPI1, MCL1, NUDT18, AVPI1, APOBEC3F, HSPA12A, ARL6IP5, CAPN1,
ERO1A, BCL7C, LRRC3, CD3D, TMEM140, COX15, NT5C2, CDSN, HOXA11, BMX, PHACTR2, DNAJC1, SLC6A4, TAF15, CDIPT, KIR2DS2, CLCN7, KRT2, ITIH1, FAM120A, AQP5, GOLIM4, HEPH, ABCC2, IL6,
YWHAB, SDC1, TRPC2, EIF2AK3, SQSTM1, ARF3, APH1B, PTPRH, ACBD4, SLC35D2, ASPA, ACSL1, CIB1, STAG2, YIF1A, MMP16, SEC61A1, CD8A, AKR1C4, ANGPTL7, FLOT1, G6PD, ABCA1, GATA1, CD96,
EHD4, COL4A4, ARHGAP25, BMPR1B, TOR1A, WNT1
